Ambystoma tigrinum: curated Gene Ontology annotations
Source: UniProt-GOA
Evidence codes: EXP inferred from experiment; IDA direct assay; ISS sequence or structural similarity

11-cis retinal binding (molecular function, GO:0005502)
- RHO (Rhodopsin): enables, ISS

G protein-coupled photoreceptor activity (molecular function, GO:0008020)
- RHO: enables, ISS

all-trans-retinyl-ester hydrolase, 11-cis retinol forming activity (molecular function, GO:0052885)
- RPE65 (Retinoid isomerohydrolase): enables, ISS

all-trans-retinyl-palmitate hydrolase, 11-cis retinol forming activity (molecular function, GO:0052884)
- RPE65: enables, ISS

cardiolipin binding (molecular function, GO:1901612)
- RPE65: enables, ISS

glutamate:sodium symporter activity (molecular function, GO:0015501)
- SLC1A3 (Excitatory amino acid transporter 1): enables, ISS

high-affinity L-glutamate transmembrane transporter activity (molecular function, GO:0005314)
- SLC1A3: enables, ISS

isomerase activity (molecular function, GO:0016853)
- RPE65: enables, ISS

phosphatidylcholine binding (molecular function, GO:0031210)
- RPE65: enables, ISS

phosphatidylserine binding (molecular function, GO:0001786)
- RPE65: enables, ISS

sodium:bicarbonate symporter activity (molecular function, GO:0008510)
- SLC4A4 (Electrogenic sodium bicarbonate cotransporter 1): enables, IDA PMID:9163427

D-aspartate import across plasma membrane (biological process, GO:0070779)
- SLC1A3: involved in, ISS

G protein-coupled opsin signaling pathway (biological process, GO:0016056)
- RHO: involved in, ISS

L-aspartate import across plasma membrane (biological process, GO:0140009)
- SLC1A3: involved in, ISS

L-glutamate import across plasma membrane (biological process, GO:0098712)
- SLC1A3: involved in, ISS

absorption of visible light (biological process, GO:0016038)
- RHO: involved in, ISS

chloride transmembrane transport (biological process, GO:1902476)
- SLC1A3: involved in, ISS

potassium ion transmembrane transport (biological process, GO:0071805)
- SLC1A3: involved in, ISS

response to light stimulus (biological process, GO:0009416)
- Q9YI23 (Rod transducin alpha subunit): involved in, ISS (part of pinealocyte; part of pineal body)

retinoid metabolic process (biological process, GO:0001523)
- RPE65: involved in, ISS

transducin-mediated opsin signaling pathway (biological process, GO:0141190)
- RHO: involved in, ISS

zeaxanthin biosynthetic process (biological process, GO:1901827)
- RPE65: involved in, ISS

cytoplasm (cellular component, GO:0005737)
- RPE65: located in, ISS

endoplasmic reticulum membrane (cellular component, GO:0005789)
- RPE65: located in, ISS

membrane (cellular component, GO:0016020)
- Q9YI23: located in, ISS (part of pinealocyte; part of pineal body)
- RHO: located in, ISS
- RPE65: located in, ISS

mitochondrial inner membrane (cellular component, GO:0005743)
- mt-cyb (Cytochrome b): located in, ISS

photoreceptor disc membrane (cellular component, GO:0097381)
- RHO: located in, ISS

plasma membrane (cellular component, GO:0005886)
- RHO: located in, ISS
- RPE65: located in, ISS
- SLC1A3: located in, EXP PMID:17008380; located in, EXP PMID:9425012; located in, ISS
- SLC4A4: located in, ISS
